L-glutamine import across plasma membrane
Macaca mulatta, Gene Ontology annotations

The directed movement of L-glutamine from outside of a cell, across the plasma membrane and into the cytosol.

Identifier: GO:1903803
Synonyms: L-glutamine import into cell; L-glutamine uptake
Parent terms: is a L-glutamine transport; is a amino acid import across plasma membrane; is a L-alpha-amino acid transmembrane transport
Aspect: biological process
Evidence codes: IEA electronic annotation

Genes annotated directly (2):
- SLC38A3 (solute carrier family 38 member 3): involved in, IEA
- SLC38A1 (solute carrier family 38 member 1): involved in, IEA
